m12 prostate cancer cell
Homo sapiens, Harmonizome dataset TISSUES Text-mining Tissue Protein Expression Evidence Scores

Highly tumorigenic, metastatic human prostate cell line. (BRENDA Tissue and Enzyme Source Ontology, BTO_0005128)

Set type: tissue
Association: protein-tissue associations from automated text-mining of biomedical literature
Measurement: association by text-mining

Genes (12):
- ELSPBP1 (epididymal sperm binding protein 1)
- IGFBP7 (insulin like growth factor binding protein 7)
- E2F1 (E2F transcription factor 1)
- IGFBP6 (insulin like growth factor binding protein 6)
- IGF1R (insulin like growth factor 1 receptor)
- CCL5 (C-C motif chemokine ligand 5)
- CD276 (CD276 molecule)
- IGFBP3 (insulin like growth factor binding protein 3)
- BRCA1 (BRCA1 DNA repair associated)
- CCR5 (C-C motif chemokine receptor 5)
- THY1 (Thy-1 cell surface antigen)
- AR (androgen receptor)
